Relations of Homo sapiens PIGX in MSigDB transcription factor motif sets, through Pathway Commons

PIGX has its expression controlled by NRF1; SP1.